SC-67074 (SENP1)
Homo sapiens, Harmonizome dataset NURSA Protein Complexes

Set type: protein complex
Association: protein-protein complex associations by identification of protein in complex recovered using IP-MS
Measurement: protein complex by immuno-precipitation followed by mass spectrometry

Genes (178):
ACACA, ACTB, ACTC1, ADD1, ADD3, AHNAK, AIMP1, ALYREF, APEH, ARID2, C4B, CAD, CCAR2, CCP110, CDC5L, CEP170, CEP97, CFAP47, CLTC, CLTCL1, CNOT7, CNTLN, COLGALT1, CSTA, DCAF8L2,
DCD, DCP1A, DDB1, DDX17, DDX21, DDX5, DDX52, DHX9, DIDO1, DKC1, DLAT, DNAJA1, DOCK9, DSG1, DYNC1H1, EDC3, EDC4, EEF1D, EIF2S1, EIF2S2, EIF4A3, ELAVL1, EP400, EPRS1, EXOSC10,
EXOSC8, FAM91A1, FASN, FIP1L1, FRYL, GATAD2B, GTF2I, GTF3C2, GTF3C5, HCFC1, HDAC1, HNRNPA1, HNRNPAB, HNRNPM, HNRNPR, HNRNPU, HRNR, HS3ST6, HSP90AB1, HSPA1B, HSPA1L, HSPA5, HSPA8, HSPA9, HSPB1,
HSPD1, IGFBP3, ILF3, IMPDH2, INTS4, IQGAP1, KCTD20, KDM1A, KIF13A, KIF23, KLHL7, KMT2A, LARS1, LAS1L, LMNA, LONP1, MAGED2, MARS1, MATR3, MDC1, MKI67, MSH6, MTA2, NAT10, NBEAL2,
NCOR1, NDRG1, NONO, NPM1, NRBF2, NUMA1, NUP160, OSBPL3, PARP1, PBRM1, PCBP1, PCBP2, POLDIP3, PUF60, PUM1, RANBP2, RARS1, RBM15, RBMXL1, RFC1, RFC2, RFC3, RIF1, RPL13, RPL21,
RPL27, RPL7, RPL7A, RPLP1, RPS13, RPS2, RPS27A, RPS3, RPS6, RPS8, S100A9, SART3, SCLT1, SENP1, SEPHS1, SEPTIN2, SF3A1, SLK, SMARCA4, SMARCA5, SMARCC2, SMC1A, SMC3, SP1, SPTBN1,
SQSTM1, SRP14, STAT3, SYNCRIP, TARDBP, TBC1D4, TOP1, TOP2A, TOP2B, TP53BP1, TPD52, TPD52L2, TPP2, TPR, TRIM28, TUBA1B, TUBA3E, TUBB, TUBB3, TUBB6, U2AF1, U2AF2, UBR5, UTP18, VIM,
XIRP1, ZCCHC8, ZMYND8
